GO term: protoporphyrin ferrochelatase activity
Species: Xenopus tropicalis
Database: Gene Ontology annotations
Description: Catalysis of the reaction: heme B (protoheme) + H+ = Fe(2+) + protoporphyrin IX.
Identifier: GO:0004325
Synonyms: ferro-protoporphyrin chelatase activity; protoheme ferro-lyase (protoporphyrin-forming); protoheme ferro-lyase activity; protoheme ferrolyase activity
Parent terms: is a lyase activity
Aspect: molecular function
Evidence codes: IBA biological aspect of ancestor; IEA electronic annotation

Genes annotated directly (1):
- fech (ferrochelatase): enables, IEA; IBA
